positive regulation of insulin secretion
Sus scrofa, Gene Ontology annotations

Any process that activates or increases the frequency, rate or extent of the regulated release of insulin.

Identifier: GO:0032024
Synonyms: up regulation of insulin secretion; up-regulation of insulin secretion; upregulation of insulin secretion
Parent terms: is a positive regulation of protein secretion; is a regulation of insulin secretion; is a positive regulation of peptide hormone secretion
Regulates: positively regulates insulin secretion
Child terms with annotated genes: positive regulation of insulin secretion involved in cellular response to glucose stimulus (17)
Aspect: biological process
Evidence codes: IBA biological aspect of ancestor; IEA electronic annotation; ISS sequence or structural similarity

Genes annotated directly (4):
- AACS (acetoacetyl-CoA synthetase): involved in, IBA
- GHRL (ghrelin and obestatin prepropeptide): involved in, IEA; ISS
- NNAT (neuronatin): involved in, IBA
- SOX4 (SRY-box transcription factor 4): involved in, ISS; IEA

Genes annotated directly: involved in, IEA (15):
- BLK (BLK proto-oncogene, Src family tyrosine kinase)
- GPER1 (G protein-coupled estrogen receptor 1)
- MCU (mitochondrial calcium uniporter)
- CAPN10 (calpain 10)
- RPH3AL (rabphilin 3A like (without C2 domains))
- NEUROD1 (neuronal differentiation 1)
- ISL1 (ISL LIM homeobox 1)
- ADCY8 (adenylate cyclase 8)
- TM7SF3 (transmembrane 7 superfamily member 3)
- TCF7L2 (transcription factor 7 like 2)
- DOC2B (double C2 domain beta)
- LRRC8A (leucine rich repeat containing 8 VRAC subunit A)
- IRS2 (insulin receptor substrate 2)
- RBP4 (retinol binding protein 4)
- PDX1 (pancreatic and duodenal homeobox 1)

Further genes annotated to more specific terms (17):
- ARRB1 (arrestin beta 1)
- BAIAP3 (BAI1 associated protein 3)
- CACNG4 (calcium voltage-gated channel auxiliary subunit gamma 4)
- EFNA5 (ephrin A5)
- TRPM5 (transient receptor potential cation channel subfamily M member 5)
- GCG (glucagon)
- ABCC8 (ATP binding cassette subfamily C member 8)
- ALDOA (aldolase, fructose-bisphosphate A)
- PLA2G6 (phospholipase A2 group VI)
- RFX6 (regulatory factor X6)
- CACNA2D1 (calcium voltage-gated channel auxiliary subunit alpha2delta 1)
- MLXIPL (MLX interacting protein like)
- SLC2A2 (solute carrier family 2 member 2)
- STX4 (syntaxin 4)
- C2CD2L (C2CD2 like)
- PPP3CB (protein phosphatase 3 catalytic subunit beta)
- NR1H4 (nuclear receptor subfamily 1 group H member 4)
